Gene list: 4-methylhistamine
Species: Homo sapiens
Database: Harmonizome dataset CTD Gene-Chemical Interactions
Description: An aralkylamino compound that is histamine bearing a methyl substituent at the 5 position on the ring. (Chemical Entities of Biological Interest Ontology, CHEBI_74760)
Link: http://ctdbase.org/detail.go?type=chem&acc=C025566
Set type: chemical
Association: gene-chemical associations by manual literature curation
Measurement: association by literature curation

Genes (12):
CCL2 CD14 CD80 HRH2 HRH4 ICAM1 IFNG IL10 IL12A IL12B IL18 TNF
